# Lymphoma_Satoh05_30genes_Non-Tcells

Organism: Homo sapiens
Source: GeneSigDB
Tissue: Lymphoma
Study organism: Human
Platform: Custom cDNA Array
Source paper: PMID 15755681, Table31

Table 3 Top 30 genes expressed differentially in non-T cells between MS and controls The genes were categorized into the group of apoptosis signaling-related genes  when their involvement in regulation of apoptosis was identified through computerized searches in PubMed.

Genes (30):
- AKAP11 (A-kinase anchoring protein 11)
- BAG4 (BAG cochaperone 4)
- BCL2 (BCL2 apoptosis regulator)
- CDC25B (cell division cycle 25B)
- CDC42 (cell division cycle 42)
- CHST4 (carbohydrate sulfotransferase 4)
- COX15 (cytochrome c oxidase assembly factor COX15)
- CR2 (complement C3d receptor 2)
- CXCL2 (C-X-C motif chemokine ligand 2)
- DAXX (death domain associated protein)
- E2F5 (E2F transcription factor 5)
- EGF (epidermal growth factor)
- GZMA (granzyme A)
- HLTF (helicase like transcription factor)
- HSPA1L (heat shock protein family A (Hsp70) member 1 like)
- ICAM1 (intercellular adhesion molecule 1)
- IL1R2 (interleukin 1 receptor type 2)
- MXD1 (MAX dimerization protein 1)
- NFATC3 (nuclear factor of activated T cells 3)
- NPRL2 (NPR2 like, GATOR1 complex subunit)
- POLR2H (RNA polymerase II, I and III subunit H)
- PRKDC (protein kinase, DNA-activated, catalytic subunit)
- RAB29 (RAB29, member RAS oncogene family)
- RASSF1 (Ras association domain family member 1)
- RBBP4 (RB binding protein 4, chromatin remodeling factor)
- RGS14 (regulator of G protein signaling 14)
- RIPK2 (receptor interacting serine/threonine kinase 2)
- RPA1 (replication protein A1)
- TOP2A (DNA topoisomerase II alpha)
- ZNF354A (zinc finger protein 354A)
